# UNDECANOIC ACID

Organism: Homo sapiens
Source: DSigDB
Evidence: PubChem bioassay activity

Targets (1):
- AR (androgen receptor): Ratio Potency (uM) 8.81314 uM
